# regulation of endosome size (GO:0051036)

Organism: Caenorhabditis elegans
Source: WormEnrichr library Coexpression Predicted GO Biological Process 2018
Set type: genes predicted for the term from their co-expression with genes already linked to it

Genes (99):
aap-1 apc-1 apc-17 aph-1 atg-4.1 atm-1 bmk-1 cam-1 capg-1 cbp-1 cdc-14 cdc-25.2 cdh-4 cdt-1 ced-4 ceh-36 chd-3 cht-1 cic-1 cls-3 cnd-1 cnt-2 coh-1 dnc-1 dpy-27
ebax-1 efn-4 egl-27 emb-30 emb-5 epg-7 fkh-2 gadr-3 gcn-2 gfl-1 glit-1 ham-1 him-1 hlh-14 hmg-1.2 hmp-1 hst-2 let-363 let-418 let-526 lgl-1 lin-13 lin-32 lsy-12 mab-20
magi-1 mep-1 mes-3 met-2 mix-1 mtk-1 mtm-1 nfi-1 pax-3 pbrm-1 pcm-1 pha-4 pkn-1 prp-8 R04A9.7 R05D3.8 rabr-1 rbg-1 rgr-1 rrf-2 scc-3 sdc-1 sdc-3 sel-12 set-16
snx-27 sor-1 spdl-1 spr-5 sptf-1 sur-2 swt-4 T07F8.4 tag-124 tam-1 tbc-11 tbck-1 teg-4 ten-1 toe-1 trr-1 ttr-52 unc-37 unc-39 unc-40 vps-41 xpo-1 zeel-1 ztf-3
